Organism: Homo sapiens
Source: DisGeNET, curated associations
Class: Neoplastic Process

Associated genes (54):
- CDK6 (cyclin dependent kinase 6): score 0.31; UNIPROT; 0 papers
- EPHA4 (EPH receptor A4): score 0.31; UNIPROT; 0 papers
- MAP3K9 (mitogen-activated protein kinase kinase kinase 9): score 0.31; UNIPROT; 0 papers
- PRKD1 (protein kinase D1): score 0.31; UNIPROT; 0 papers
- STK11 (serine/threonine kinase 11): score 0.31; UNIPROT; 0 papers
- BMPR1B (bone morphogenetic protein receptor type 1B): score 0.30; UNIPROT; 0 papers
- EPHA7 (EPH receptor A7): score 0.30; UNIPROT; 0 papers
- EPHA8 (EPH receptor A8): score 0.30; UNIPROT; 0 papers
- EPHB4 (EPH receptor B4): score 0.30; UNIPROT; 0 papers
- FLT4 (fms related receptor tyrosine kinase 4): score 0.30; UNIPROT; 0 papers
- MTOR (mechanistic target of rapamycin kinase): score 0.30; UNIPROT; 0 papers
- FYN (FYN proto-oncogene, Src family tyrosine kinase): score 0.30; UNIPROT; 0 papers
- GUCY2C (guanylate cyclase 2C): score 0.30; UNIPROT; 0 papers
- GUCY2D (guanylate cyclase 2D, retinal): score 0.30; UNIPROT; 0 papers
- ITK (IL2 inducible T cell kinase): score 0.30; UNIPROT; 0 papers
- MAP3K10 (mitogen-activated protein kinase kinase kinase 10): score 0.30; UNIPROT; 0 papers
- ROR1 (ROR family WNT receptor 1): score 0.30; UNIPROT; 0 papers
- PDGFRA (platelet derived growth factor receptor alpha): score 0.30; UNIPROT; 0 papers
- PRKCI (protein kinase C iota): score 0.30; UNIPROT; 0 papers
- PKN1 (protein kinase N1): score 0.30; UNIPROT; 0 papers
- PRKDC (protein kinase, DNA-activated, catalytic subunit): score 0.30; UNIPROT; 0 papers
- PTK2 (protein tyrosine kinase 2): score 0.30; UNIPROT; 0 papers
- RPS6KA2 (ribosomal protein S6 kinase A2): score 0.30; UNIPROT; 0 papers
- MAP2K4 (mitogen-activated protein kinase kinase 4): score 0.30; UNIPROT; 0 papers
- AURKA (aurora kinase A): score 0.30; UNIPROT; 0 papers
- CDKL5 (cyclin dependent kinase like 5): score 0.30; UNIPROT; 0 papers
- TAF1 (TATA-box binding protein associated factor 1): score 0.30; UNIPROT; 0 papers
- TRIO (trio Rho guanine nucleotide exchange factor): score 0.30; UNIPROT; 0 papers
- TTN (titin): score 0.30; UNIPROT; 0 papers
- CAMK1 (calcium/calmodulin dependent protein kinase I): score 0.30; UNIPROT; 0 papers
- DYRK1B (dual specificity tyrosine phosphorylation regulated kinase 1B): score 0.30; UNIPROT; 0 papers
- MAP3K13 (mitogen-activated protein kinase kinase kinase 13): score 0.30; UNIPROT; 0 papers
- ROCK2 (Rho associated coiled-coil containing protein kinase 2): score 0.30; UNIPROT; 0 papers
- ULK2 (unc-51 like autophagy activating kinase 2): score 0.30; UNIPROT; 0 papers
- OXSR1 (oxidative stress responsive kinase 1): score 0.30; UNIPROT; 0 papers
- MAP4K1 (mitogen-activated protein kinase kinase kinase kinase 1): score 0.30; UNIPROT; 0 papers
- STK38 (serine/threonine kinase 38): score 0.30; UNIPROT; 0 papers
- MAST1 (microtubule associated serine/threonine kinase 1): score 0.30; UNIPROT; 0 papers
- PASK (PAS domain containing serine/threonine kinase): score 0.30; UNIPROT; 0 papers
- STK32B (serine/threonine kinase 32B): score 0.30; UNIPROT; 0 papers
- STRADB (STE20 related adaptor beta): score 0.30; UNIPROT; 0 papers
- PAK5 (p21 (RAC1) activated kinase 5): score 0.30; UNIPROT; 0 papers
- SCYL1 (SCY1 like pseudokinase 1): score 0.30; UNIPROT; 0 papers
- ALPK3 (alpha kinase 3): score 0.30; UNIPROT; 0 papers
- WNK4 (WNK lysine deficient protein kinase 4): score 0.30; UNIPROT; 0 papers
- PEAK1 (pseudopodium enriched atypical kinase 1): score 0.30; UNIPROT; 0 papers
- BRSK1 (BR serine/threonine kinase 1): score 0.30; UNIPROT; 0 papers
- TTBK1 (tau tubulin kinase 1): score 0.30; UNIPROT; 0 papers
- ALPK2 (alpha kinase 2): score 0.30; UNIPROT; 0 papers
- GRK7 (G protein-coupled receptor kinase 7): score 0.30; UNIPROT; 0 papers
- SIK1 (salt inducible kinase 1): score 0.30; UNIPROT; 0 papers
- NEK10 (NIMA related kinase 10): score 0.30; UNIPROT; 0 papers
- STK32A (serine/threonine kinase 32A): score 0.30; UNIPROT; 0 papers
- MAP3K15 (mitogen-activated protein kinase kinase kinase 15): score 0.30; UNIPROT; 0 papers

Disease: Metastatic melanoma
UMLS: C0278883
